# Atrophy/Degeneration affecting the brainstem

Organism: Homo sapiens
Source: Human Phenotype Ontology gene annotations

Genes with this phenotype in their diseases (38):
- ATP1A3 (ATPase Na+/K+ transporting subunit alpha 3): developmental and epileptic encephalopathy 99 (OMIM:619606, 1/16)
- ATP6V0A1 (ATPase H+ transporting V0 subunit a1): neurodevelopmental disorder with epilepsy and brain atrophy (OMIM:619971, 1/2)
- ATXN1 (ataxin 1): Spinocerebellar ataxia type 1 (ORPHA:98755, frequent)
- CACNA1G (calcium voltage-gated channel subunit alpha1 G): Spinocerebellar ataxia type 42 (ORPHA:458803, occasional)
- CERS1 (ceramide synthase 1): progressive myoclonic epilepsy type 8 (OMIM:616230, 5/5)
- COG5 (component of oligomeric golgi complex 5): COG5-CDG (ORPHA:263487, occasional); COG5-congenital disorder of glycosylation (OMIM:613612)
- COG8 (component of oligomeric golgi complex 8): COG8-congenital disorder of glycosylation (OMIM:611182, 1/1); COG8-CDG (ORPHA:95428, occasional)
- DEGS1 (delta 4-desaturase, sphingolipid 1): leukodystrophy, hypomyelinating, 18 (OMIM:618404)
- DNAJC19 (DnaJ heat shock protein family (Hsp40) member C19): Dilated cardiomyopathy with ataxia (ORPHA:66634, very rare)
- DNAJC3 (DnaJ heat shock protein family (Hsp40) member C3): juvenile-onset diabetes mellitus-central and peripheral neurodegeneration syndrome (OMIM:616192); Juvenile-onset diabetes mellitus-central and peripheral neurodegeneration syndrome (ORPHA:445062, frequent)
- DNM1L (dynamin 1L): Autosomal dominant optic atrophy, classic form (ORPHA:98673, very rare)
- DNMT1 (DNA methyltransferase 1): Autosomal dominant cerebellar ataxia-deafness-narcolepsy syndrome (ORPHA:314404, occasional)
- ECHS1 (enoyl-CoA hydratase, short chain 1): mitochondrial short-chain Enoyl-Coa hydratase 1 deficiency (OMIM:616277, 1/2)
- FA2H (fatty acid 2-hydroxylase): Autosomal recessive spastic paraplegia type 35 (ORPHA:171629, frequent); hereditary spastic paraplegia 35 (OMIM:612319)
- FARS2 (phenylalanyl-tRNA synthetase 2, mitochondrial): combined oxidative phosphorylation defect type 14 (OMIM:614946, 1/1)
- GET4 (guided entry of tail-anchored proteins factor 4): congenital disorder of glycosylation, type IIy (OMIM:620200, 1/1)
- GFM2 (GTP dependent ribosome recycling factor mitochondrial GFM2): Combined oxidative phosphorylation defect type 39 (ORPHA:565624, occasional)
- GNAO1 (G protein subunit alpha o1): neurodevelopmental disorder with involuntary movements (OMIM:617493, 1/4)
- ITPR1 (inositol 1,4,5-trisphosphate receptor type 1): spinocerebellar ataxia type 29 (OMIM:117360, 4/8)
- LMNB1 (lamin B1): Adult-onset autosomal dominant leukodystrophy (ORPHA:99027, frequent)
- OPA1 (OPA1 mitochondrial dynamin like GTPase): Autosomal dominant optic atrophy, classic form (ORPHA:98673, very rare)
- PCLO (piccolo presynaptic cytomatrix protein): pontocerebellar hypoplasia type 3 (OMIM:608027, 1/1)
- PMPCB (peptidase, mitochondrial processing subunit beta): multiple mitochondrial dysfunctions syndrome 6 (OMIM:617954, 1/5)
- PNKP (polynucleotide kinase 3'-phosphatase): ataxia - oculomotor apraxia type 4 (OMIM:616267, 3/11)
- POLR1A (RNA polymerase I subunit A): leukodystrophy, hypomyelinating, 27 (OMIM:620675, 1/4)
- PPIB (peptidylprolyl isomerase B): Autosomal dominant optic atrophy, classic form (ORPHA:98673, very rare)
- PRDX3 (peroxiredoxin 3): spinocerebellar ataxia, autosomal recessive 32 (OMIM:619862, 1/5)
- RARS2 (arginyl-tRNA synthetase 2, mitochondrial): pontocerebellar hypoplasia type 6 (OMIM:611523)
- RNASEH1 (ribonuclease H1): progressive external ophthalmoplegia with mitochondrial DNA deletions, autosomal recessive 2 (OMIM:616479, 1/4)
- SLC35A2 (solute carrier family 35 member A2): SLC35A2-CDG (ORPHA:356961, occasional)
- SPTAN1 (spectrin alpha, non-erythrocytic 1): developmental and epileptic encephalopathy, 5 (OMIM:613477, 1/3)
- SYNE1 (spectrin repeat containing nuclear envelope protein 1): Autosomal recessive ataxia, Beauce type (ORPHA:88644, very rare)
- TBCD (tubulin folding cofactor D): early-onset progressive diffuse brain atrophy-microcephaly-muscle weakness-optic atrophy syndrome (OMIM:617193, 1/7)
- TBP (TATA-box binding protein): Spinocerebellar ataxia type 17 (ORPHA:98759, frequent)
- TRAPPC6B (trafficking protein particle complex subunit 6B): neurodevelopmental disorder with microcephaly, epilepsy, and brain atrophy (OMIM:617862, 4/4)
- TRRAP (transformation/transcription domain associated protein): developmental delay with or without dysmorphic facies and autism (OMIM:618454)
- TWNK (twinkle mtDNA helicase): mitochondrial DNA depletion syndrome 7 (hepatocerebral type) (OMIM:271245)
- ZNHIT3 (zinc finger HIT-type containing 3): PEHO syndrome (ORPHA:2836, frequent)

Genes in whose patients this phenotype was looked for and not seen (2):
- ELOVL5 (ELOVL fatty acid elongase 5): spinocerebellar ataxia type 38 (OMIM:615957, 0/7)
- LYRM7 (LYR motif containing 7): mitochondrial complex III deficiency nuclear type 8 (OMIM:615838, 0/7)

Identifier: HP:0007366
Synonyms: Brainstem atrophy
Parent terms: is a Abnormal brainstem morphology; is a Atrophy/Degeneration affecting the central nervous system
